ceramide glucosyltransferase activity
Xenopus laevis, Gene Ontology annotations

Catalysis of the reaction: an N-acylsphing-4-enine + UDP-alpha-D-glucose = a beta-D-glucosyl-(1<->1')-N-acylsphing-4-enine + H+ + UDP.

Identifier: GO:0008120
Parent terms: is a UDP-glucosyltransferase activity
Aspect: molecular function
Evidence codes: IDA direct assay; IEA electronic annotation; ISS sequence or structural similarity

Genes annotated directly (2):
- ugcg.S (UDP-glucose ceramide glucosyltransferase S homeolog): enables, IEA; ISS
- ugcg.L (UDP-glucose ceramide glucosyltransferase L homeolog): enables, IDA PMID:18095347; IEA
